# Golgi apparatus part

Organism: Homo sapiens
Source: Enrichr library Jensen COMPARTMENTS
Set type: proteins located in a subcellular compartment
Resource: http://compartments.jensenlab.org/

Genes (889):
SAMD8 RAB13 TAPBP MMP16 CAV1 COG5 CYTH3 B4GALT5 MARCHF1 TNKS ZFYVE1 COG8 PRELP MYO18A ATG9A BIRC6 COL7A1 STK26 PTGES2 GGA3 CNIH2 IFT20 USP6NL SCFD1 RASGRP1
B3GAT1 YIF1A TMEM59 QPCTL CYTH2 GNPTG ZDHHC13 SERPINA1 AP1AR HACE1 GXYLT1 ST6GALNAC3 NDFIP1 TGFBI CLIP3 OGN VCAN B4GALNT2 SEC23IP GRIA1 GOLGA8IP C1GALT1C1 CBFA2T3 SNAP29 MGAT2
SDC1 NMNAT2 DNMBP BECN1 ZDHHC7 WHAMM GNPNAT1 RGS20 PSENEN MUC15 AREG TMEM59L SEC31A RHOQ AP3B2 PACS1 FUT9 NSG2 DEFB1 RAB2A CLCN3 SLC35A5 NSG1 DSEL SNX9
SPPL2C CHST9 CHSY3 GLIPR2 STX10 VAC14 RAB27B CNST TLR8 ROCK1 DEFA5 GALNT3 PACSIN1 FUT5 CTSZ CABP1 SMPD4 GCNT7 TOM1L1 NUMA1 MFNG RAB9A TGOLN2 CLTC CLTB
GOLGA4 GPC3 CUX1 ST8SIA3 GAD2 RFNG GBP5 HLA-DQA2 CLVS1 TRAPPC8 USF3 MUC16 SYNRG TMED10 LRRK2 OSBP HLA-DRB5 AP1M1 LPCAT2 SVIP DHCR24 ABCG1 WLS DEFB4A SLC9A7
RAB1B ST3GAL6 DNM2 B3GALNT2 MUC7 SEC16B HS3ST3A1 CDIPT ACAN CHID1 GSAP ACR DOP1B MIA3 RBFOX1 SH3RF1 MUC13 GBP1 NDST1 TMEM79 NECAB3 SLC35B1 RASSF9 WIPI1 SRGN
B3GNT3 SEC13 RNF13 AP1S3 KIAA0319L HSPG2 TGFA B4GALT7 MAN1C1 B4GALT4 CHST4 INPP5E ATP2C1 CERKL STEAP4 ARFRP1 GOLT1B VMA12 GOLGA2 WDR44 PGAP2 CHSY1 RAB11FIP5 NGF GGA2
TMEM167A COPG2 HLA-A SLC24A5 GGA1 CORO7 CIT CORO7-PAM16 CD74 PLK3 RAB21 PDCD10 INS IGF2R RAB10 CHST1 B2M STX4 CHPT1 ABCA7 TRAPPC6A RHO EBAG9 XYLT2 RNF121
CLSTN1 ST6GAL2 YIPF5 F5 IFNGR2 XYLT1 CAV2 COG4 MAP4K2 TMEM230 GCNT3 RAB41 ACER3 MAPK8IP3 PPP6R3 PROZ GALNT11 TRIP10 TRAPPC2L HLA-F PKMYT1 RAB11A ST6GALNAC5 B3GNT8 TAS2R16
PJA2 TMEM167B AP1S1 STX5 SYT17 SCAMP5 BCAP31 PLPP3 PHETA2 SPPL3 PDGFD NDFIP2 FUT6 CLASP2 LFNG CSPG4 CNGB1 HEPACAM2 SLC35D2 B4GALNT1 KDELR1 AP2B1 RAB1A RNF125 YIPF6
TYR C3W5P5 PROC SLC35B4 DNAJC28 NCALD ABCB6 SGMS2 MANEA POFUT3 CNGA4 KLHL20 VAPB AMPH PPP6C COPB2 VTI1A GABARAPL2 UST HLA-B STX16 PLCE1 GBP3 PXYLP1 ANKRD28
IL17RD ATP2C2 TMEM132A HS3ST5 CHST3 BCAN GAL3ST2 FTCD AP3D1 SULF2 SMPD3 CYP2E1 CHIC2 DENND5A ST6GAL1 FUT3 ERC1 SLC39A13 TMEM130 GAL3ST1 SLC9A8 SDC4 TRAPPC6B MGAT4A AP1G2
FZD5 ACBD3 TLCD3B MUC4 ATL1 MUC3A WNT1 AP1M2 PSEN2 BOK ARF3 DCN COG2 RAB6B TMEM115 LAP3 ZDHHC9 ATP7B SCYL1 SH3GL2 HS3ST2 FUT4 CHST6 GOSR2 ARFGEF2
PDGFC MUC6 HRAS SEC24A EMP2 SDC3 GASK1B CHPF2 DEFB103A CHST11 NDST2 STEAP2 PGAP3 HS6ST1 NOTCH2 USO1 DPY30 NOS3 CYTH1 CSNK1D COPG1 GBA2 KDELR2 HLA-DPB1 NOSIP
AP1S2 CUL3 SLC35C1 MUC5AC PLEKHJ1 HM13 DEFA4 CPD MGAT3 IL15RA MTOR WNT5A TRAPPC10 BICD1 FOLR1 PITPNB CABP7 GNAS ATP9A GALNT18 LMAN1L F9 GBGT1 WNT3 WNT3A
MCFD2 CLSTN3 B4GALNT3 MAN2A1 ARFIP1 FUT8 TMED2 STK25 ATP9B RNF24 LHB SEC23A B4GALT1 GOSR1 RAB34 ARSL VAPA STX8 IRGM AGTRAP GPC1 BLZF1 DEFB4B ICA1 GBP4
RAC1 SLC35A4 SREBF1 B3GNT5 GALNTL6 GRM6 CHST7 ARL1 COG3 TRAPPC5 SLC35B3 PDGFB SCOC ARHGAP21 EGFR ENTPD6 GALNT16 B4GALT3 CHST2 TRAPPC2 ATP8A1 LOC100507003 PAM MBTPS2 SDC2
TRIM23 SEC24B ST6GALNAC1 RGP1 TRAPPC3 DEFA3 RAB6A RASIP1 FUT1 DEFA6 ARF1 GPC2 NCK1 MGAT5 AGPAT3 HLA-G RXYLT1 TLR3 RIC3 VAMP2 OCRL ZDHHC3 HYAL2 SLC30A6 RAB29
HLA-E CSPG5 CLTA TJAP1 FNDC3A YKT6 GOLGA8B LARGE1 GALNT9 STX12 PSEN1 SAR1B HS3ST1 CA4 LGR6 FGF23 GOLGB1 NCK2 TEX261 NAPA RAB36 GCNT2P1 MUC17 ZDHHC17 SPPL2A
ST3GAL5 LAMP2 CHST5 FURIN MAN1A2 MMP14 TVP23C LGR5 DBNL KDELR3 B3GNT1 VPS41 B4GALNT4 YIF1B RAB33B GALNT2 APOO CANT1 WNT6 GCNT2 LARGE2 MGAT4B GPC4 LMAN2 PLD1
GLCE CLCN5 SLC35A3 TMCO1 SLC35B2 RAB12 ARFIP2 PPP6R1 TMEM165 ACER2 GNRH1 WNT5B ST3GAL2 ST3GAL3 GABARAP COG7 B3GALT6 PREB VPS53 ARL3 PCSK6 WNT7A SCAMP3 ST6GALNAC4 BET1L
B3GNT6 PHETA1 NUCB1 ARFGAP3 RAP1GAP CAMK1G MAN2A2 LMTK3 QSOX1 ARFGAP2 FKTN B3GAT2 FNBP1L AP1G1 CLTCL1 VAMP7 SPG21 C1GALT1 EXT2 COPZ1 STX6 GAL3ST3 HLA-DRA RAB14 F7
MMGT1 NCAN GAL3ST4 POFUT4 RTN3 AP4M1 COP1 CLSTN2 TRAPPC4 GOPC MUC19 CHST15 PCSK7 COG1 ASAP2 ABCA5 F2 MUC5B A4GNT HID1 MLANA UGCG KIF13A CNIH3 FNBP1
HS3ST6 POMGNT1 AKAP9 BGN PIKFYVE LPCAT1 RER1 GALNT15 CGA MARCHF4 PLEKHA8 SYS1 RAB31 SACM1L ST8SIA4 CREB3L4 CD55 GCC1 TGFB1 SLC16A13 GALNT1 GIMAP1 SYBU NAA60 ECE2
RAB32 PCSK1N CHPF B3GNT4 TMED7 MOB4 PRKD1 GPER1 GALNT14 CREB3 COPE CFTR VMA22 KLHL12 GPSM1 TNKS2 ST6GALNAC6 VCPIP1 SORT1 DEFA1B PRKCI MPHOSPH9 TLR9 AP1B1 SLC2A4
POSTN ARAP1 MALL GNPTAB CIMAP3 GORASP2 WNT4 MANEAL MARCHF9 BET1 RND3 TNFRSF1A SH3GLB1 GOLPH3L CHAC1 TRAPPC9 CALN1 AP4E1 WNT7B FAM20B PITPNM1 MGAT4C GAS6 FIG4 PCSK5
AP2A1 PPIL2 RAB26 GOLGA1 TLR7 VAMP4 COPB1 GOLGA5 COPZ2 FKRP AFTPH DSE GPC5 GOLGA3 ST8SIA6 MAP6D1 ATP8A2 APP MAN1A1 MMD2 SULF1 ST3GAL1 SLC33A1 GOLGA7 PMEPA1
TRIP11 SDF4 VPS45 SERINC3 TMBIM4 KERA BGLAP SEC16A GOLGA7B CSGALNACT1 NBEA RAB30 DEFB103B GCNT4 MUC2 SCAP CD59 ARCN1 MBTPS1 ATF6 TAPBPL PAQR3 A4GALT ZG16 GALNT12
SEC24C GPC6 SLC2A1 SEC23B ST6GALNAC2 SLC18A3 RAB43 B3GNT2 RHBDF1 ATXN2 GJA1 GOLIM4 DEFA1 ST8SIA5 ZDHHC21 HS3ST4 SREBF2 SOD3 OPTN MUC20 CNGA2 MGAT5B GALNT4 SCAMP2 CDC42
GCC2 TFG MMP24 TPST2 GORASP1 RAB2B CTSC ADAM10 ARRB1 TMF1 LALBA TVP23A GCNT1 B4GALT2 B4GALT6 ARFGEF1 F8 SGMS1 NOTCH1 RIC1 STK16 B3GALNT1 HLA-DRB1 UNC50 GALNT17
UNC93B1 HS2ST1 RABEPK COG6 GALNT8 PI4KB RAB8A NAGPA UXS1 UBIAD1 B3GALT5 CLVS2 LMAN1 GOLT1A MUCL1 HS6ST2 NRGN FMOD ARHGAP32 RHBDD2 B3GALT1 NDST4 MUC1 AP4B1 NOTCH4
B3GNT7 RAB39A CNIH1 ST8SIA1 VTN NDST3 GALNT5 PI4KA LMAN2L SNAPIN VAMP3 PARM1 PDGFA CERS1 SCARA3 LEPROT NOTCH3 AP4S1 SNAP25 RHOU ST8SIA2 RNF175 APH1A SORL1 CD1E
STX18 TRAPPC1 ATP7A CHST14 MUC12 VPS54 CUX2 RHEB HS3ST3B1 ST3GAL4 TPST1 CHST12 M6PR COPA CHST10 DYNAP F10 QSOX2 GBF1 SURF4 CYTH4 PROS1 NSFL1C SYT4 TPTE2
CHST13 ITM2B ERGIC1 B3GALT4 SCYL2 C6orf89 NCAM1 GLG1 VPS51 RAB38 GBP2 CLN3 CDH1 GALNT6 CBY1 VPS52 AGRN BSG B3GALT2 CHP1 GALNT10 SLC11A2 GOLPH3 RHOBTB3 GALNT13
DIPK2A SLC50A1 TMED9 NRAS NSF MUC21 INPP5K IER3IP1 GOLGA8A AGRP CAV3 CHST8 SLC35A1 TBC1D20 FUT7 DOP1A ENTPD4 AZIN2 EXT1 TMED3 B3GAT3 GALNT7 SEC24D MMP11 BACE1
OMD FUT2 SLC35A2 LUM PKD1 LLGL1 GPHRB VRK1 HLA-C PNPLA8 B3GNT9 CSGALNACT2 HLA-DPA1 MGAT1
